ATP-dependent polynucleotide 5'-hydroxyl-kinase activity
Xenopus tropicalis, Gene Ontology annotations

Catalysis of the reaction: ATP + 5'-dephosphopolynucleotide = ADP + 5'-phosphopolynucleotide. The polynucleotide may be DNA or RNA.

Identifier: GO:0051734
Parent terms: is a polynucleotide 5'-hydroxyl-kinase activity
Child terms with annotated genes: ATP-dependent polydeoxyribonucleotide 5'-hydroxyl-kinase activity (2); ATP-dependent polyribonucleotide 5'-hydroxyl-kinase activity (1)
Aspect: molecular function
Evidence codes: IEA electronic annotation

Genes annotated directly (2):
- clp1 (cleavage factor polyribonucleotide kinase subunit 1): enables, IEA
- pnkp (polynucleotide kinase 3'-phosphatase): enables, IEA
